# PMC8863882-41419 2022 4627 MOESM8 ESM.xlsx-S-table5-down FaDu-DDP Vs FaDu-gene

Organism: Homo sapiens
Source: Enrichr library Rummagene signatures
Set type: gene sets mined from supplementary tables of open-access papers
Resource: https://rummagene.com/

Labelled down (240):
NR4A2, PSG8, GADD45B, PITPNC1, NR2F2, PRTG, CCNA1, QRICH2, PGM3, H1-4, NRL, PDZK1, ZNF362, H2BC13, CEACAM5, MYZAP, TLN2, DPF3, ECSIT, PAX9, RPL36AL, MSR1, CCN2, KATNB1, CNNM3,
HMGN5, SEMA6D, PIM3, TNFAIP2, ID2, FOXA1, JDP2, H1-1, FAM133B, GPR146, SNX18, NAPRT, DGLUCY, RASD1, KRT17, BBX, SLC16A9, FOSB, YAP1, PCLO, PSG1, HMGB3, ELF3, PCSK5, FREM2,
CCDC137, PSG6, H3C15, PNMA1, PSG3, FKBP2, ANP32CP, ALDH1L2, NRARP, PRC1, DOCK8, YBX1, KANK1, BMP3, SOBP, HEG1, TGFBI, GNG11, PRKAR2B, ZC3H8, CCDC17, SACK1A, H2AC8, RTF1, AARSD1,
ME3, DCLK1, TBX3, ID1, MLXIPL, MT-ND2, DCAF4L1, MT-ATP8, PTCH2, HNRNPH3, PSG7, BMPR1B, DOCK11, AUTS2, MT2A, APOBEC3B, CDH13, KRT18, H2AC4, P2RY1, KRT8, FRMD4B, BICDL1, ST6GALNAC3, MACROD2,
SDC3, DCAF4L2, TARS3, NEBL, DDX5, GCOM1, ADGRF1, TFPI2, KRT4, BTC, SYNPO2, DAB2, KRT13, ALDH1A3, CCDC88C, RNF150, SMO, GJB2, UACA, FZD10, NTN1, H3-3A, BMI1, DHRS9, FOS,
H3C2, IFFO2, CFDP1, UBXN1, CHD2, PSG4, GPATCH4, MRPS2, ANP32A, MEX3B, FRY, NRG4, TGFB2, KLHL13, MAP3K5, GULP1, SLC4A10, GALNT13, FST, DOCK1, SLC6A12, PRKCG, SLTM, TANC2, DPP7,
CEACAM1, SIPA1L2, RASSF2, TENM3, PTGES3L-AARSD1, CTSH, RALGDS, LIPE, TGM1, EPHB1, KRT5, BNC2, APOBEC3H, CRABP1, CEACAM7, RHOV, C1QTNF3, PSG9, TEN1, LCN2, APOBEC3D, PEG10, NUCLEOLIN, HAVCR2, ARL15,
CRHR1, BIRC2, ERN2, TNNI3, APOBEC3G, EGR2, LBH, SYT8, CROCC, HOXD8, IGFBP4, NFKBIZ, SLC44A2, GPCPD1, H3C13, DCAF4, CP, MARK1, TRO, PBX1, LINC02210-CRHR1, CCDC80, KCNT2, PRKCA, IGFBP2,
PDZK1P1, PFN4, POLR2M, OLAH, GDF15, MUC4, RSRC2, CEACAM6, TGM2, H3-5, PTPRG, DCXR, RPL36A, MEGF10, H3C14, DDIT4L, GCNT3, GLTP, SRP14, RFX7, DHRS2, APOBEC3F, MKX, SNTB1, CCDC174,
KRT15, MT1X, NDUFA12, BARX2, DBI, TGFBR3L, SURF2, HSD11B2, ACTG1, COMMD3-BMI1, SMARCE1, BCAM, LRP4, FAM133A, MCTP1

Study: PMC8863882
